# pore complex (GO:0046930)

Organism: Mus musculus
Source: miEAA, GO Annotations indirect mature

microRNAs (35):
mmu-miR-204-5p, mmu-miR-429-3p, mmu-miR-340-5p, mmu-miR-125b-5p, mmu-miR-466k, mmu-miR-17-5p, mmu-miR-466p-5p, mmu-miR-7b-5p, mmu-miR-301b-3p, mmu-miR-23a-3p, mmu-miR-467a-5p, mmu-miR-136-5p, mmu-miR-16-5p, mmu-miR-210-3p, mmu-miR-297a-5p, mmu-miR-324-3p, mmu-miR-466i-5p, mmu-miR-9-5p, mmu-miR-466a-5p, mmu-miR-3098-3p, mmu-miR-1187, mmu-miR-3105-3p, mmu-miR-497a-5p, mmu-miR-449a-5p, mmu-miR-27a-3p,
mmu-miR-1904, mmu-miR-466e-5p, mmu-miR-195a-5p, mmu-miR-181a-5p, mmu-miR-466l-5p, mmu-miR-29b-3p, mmu-miR-15a-5p, mmu-miR-503-5p, mmu-miR-34a-5p, mmu-miR-466d-5p
